Natural killer cell, Fetal liver
Homo sapiens, CellMarker 2.0

Cell Ontology: CL:0000623
Papers: Comparative analysis of cell lineage differentiation during hepatogenesis in humans and mice at the single-cell transcriptome level. Cell research 2020 (PMID 32690901) | CD116+ fetal precursors migrate to the perinatal lung and give rise to human alveolar macrophages. The Journal of experimental medicine 2022 (PMID 35019940)
Tissue: Fetal liver
Condition: normal

Marker genes (5):
- KLRD1 (killer cell lectin like receptor D1): reported as CD94; experiment (PMID 35019940)
- CD3D (CD3 delta subunit of T-cell receptor complex): experiment (PMID 32690901)
- NCR1 (natural cytotoxicity triggering receptor 1): reported as NKP46; experiment (PMID 35019940)
- CD3E (CD3 epsilon subunit of T-cell receptor complex): experiment (PMID 32690901)
- NCAM1 (neural cell adhesion molecule 1): reported as CD56; experiment (PMID 35019940)
